Organism: Homo sapiens
Source: GenCC gene-disease validity submissions

Genes (1):
- FOXC2 (forkhead box C2): limited (autosomal dominant, Ambry Genetics); definitive (autosomal dominant, ClinGen) PMID:11078474 PMID:11371511; strong (autosomal dominant, Genomics England PanelApp); strong (autosomal dominant, Labcorp Genetics (formerly Invitae)) PMID:11078474 PMID:11371511; 3 more

Disease: lymphedema-distichiasis syndrome
Identifier: MONDO:0007922
